# pseudohermaphroditism

Organism: Xenopus tropicalis
Source: Alliance of Genome Resources disease annotations
Evidence codes: IEA electronic annotation

Associated genes (4):
- hsd17b12 (hydroxysteroid (17-beta) dehydrogenase 12): implicated via orthology, IEA based on IFA38 (Sce)
- hsd17b3 (hydroxysteroid (17-beta) dehydrogenase 3): implicated via orthology, IEA based on IFA38 (Sce)
- hsdl1 (hydroxysteroid dehydrogenase like 1): implicated via orthology, IEA based on IFA38 (Sce)
- XB5863530 (estradiol 17-beta-dehydrogenase 12-B-like): implicated via orthology, IEA based on IFA38 (Sce)

Further genes annotated to more specific terms (4):
- amh (anti-Mullerian hormone)
- amhr2 (anti-Mullerian hormone receptor type II)
- hsd17b4 (hydroxysteroid (17-beta) dehydrogenase 4)
- lhcgr (luteinizing hormone/choriogonadotropin receptor)

Identifier: DOID:3765
Synonyms: indeterminate sex and pseudohermaphroditism
Parent terms: is a disorder of sexual development
Child terms with annotated genes: persistent Mullerian duct syndrome (2); 17-beta hydroxysteroid dehydrogenase 3 deficiency (2); Leydig cell hypoplasia (1)
